Organism: Mus musculus
Source: Mouse Genome Informatics, Mammalian Phenotype annotations of single-gene genotypes

Genes whose perturbation gives this phenotype (1):
- Ppil1 (peptidylprolyl isomerase (cyclophilin)-like 1): Ppil1<em3Jgg>/Ppil1<em3Jgg> PMID:33220177

Phenotype: decreased cerebral cortex average cell area
decrease in the average of the total cell area contained in the cerebral cortex
Identifier: MP:0020602
Synonyms: reduced cerebral cortex average cell area
Parent terms: is a abnormal cerebral cortex average cell area
